GOMF_TRANSCRIPTION_REGULATOR_ACTIVITY
Mus musculus, MSigDB 2026.2.Mm, GO molecular function

transcription regulator activity

Exact source: GO:0140110

Members (1712):
Gm14403, Hoxa11, Kmt2d, Mkx, Zfp523, Max, Trim30a, Rbm39, Foxo3, Smad3, Hes6, Wnt3a, Dnajb1, B020011L13Rik, Klf11, Tcf4, Pparg, Tfb1m, Maml3, Pou3f2, Atf5, Zfp764l1, Pitx1, Zfp784, Crem,
Hmx2, Maml2, Mesp1, Myb, Cnot7, Zfp462, Snw1, Yy1, Foxn3, Mxd4, Zcchc12, Nr5a2, Ss18, Lcor, Pax3, Prkn, Yap1, Zmiz1, Dpf1, Sox11, Med17, Flywch1, Gm17655, Arnt, Tle6,
Atf7ip, Maf, Npas4, Zic1, Rhox2c, Zfp960, Zfp952, Neurod1, Zfp41, Hivep1, Zbtb16, Ncoa6, Tfap2a, Prdm14, Jund, Egr3, Mid2, Med30, Zfp616, Tada3, Trim62, Lhx3, Smad7, Tfdp1, Dmrt1,
Foxr2, Nr2f6, Trp53inp1, Atf6b, Etv3l, Zfpm2, Nupr1, Tbx1, Lpin1, Ddx5, Zbtb9, Hoxb9, Arid5b, Kctd15, Casz1, Drgx, Dyrk1a, Tsg101, Zfp934, Eaf1, Mta2, Csprs, Hdac5, Sqstm1, Zbtb45,
E2f7, Foxe3, Nsd1, Med8, Tfe3, Med12, Hoxd10, Pa2g4, Lmo1, Ssbp3, Pknox1, Id3, Tshz1, Zfp524, T, Tada2b, Wtip, Hoxa10, Park7, Rps3, Sall3, Neurod4, Grhl2, Foxn4, Dlx1,
Sp9, Sin3a, Zbtb3, Relb, Hdac3, Hif3a, Zfp683, Hes3, Nkx1-2, Dhrs7b, Pmf1, St18, Cebpb, Ebf2, Meis3, Med15, Cc2d1a, Maff, Tle4, Trim25, Mesp2, Ezh2, Nfatc2, Zfp931, Hoxd11,
A430033K04Rik, Tfap2c, Bcl9, Tle3, Ctnnb1, Lhx5, Mrtfa, Mafa, Nr1h4, Apex1, Tcf24, Gsc, Mlxip, Zfp263, Zfp13, Cebpe, Zhx3, Pitx2, Ferd3l, Klf2, Foxk2, Elk4, Tfap4, Gbx2, Or51e2,
Nr3c2, Ncoa7, Ebf4, Foxj2, Zfp641, Fam170a, Irx2, Gfi1, Tbx6, Psmc3ip, Mycs, Irx4, Nr2c1, Foxf2, Zfp37, Nr0b1, Sirt6, Irf2bp1, Neurod6, Klf16, Ebf1, Foxd3, Hmx1, Eaf2, Foxi2,
Zfp646, Zfp352, Zbtb25, Gper1, Pou2f2, Tbx18, Zmiz2, Erg, Gm9376, Foxc1, Elf3, Wwc1, Bclaf3, Nfatc4, Spi1, Taf6l, Hnf4g, Zbtb34, Isl2, Zfp563, Cops2, Pou3f3, Ddx17, Kdm5b, Rbfox2,
Fhl2, Zkscan4, Pou4f1, Zkscan17, Zbtb8b, Tcp10c, Tfap2b, Ebf3, Zfp407, Lhx9, Naca, Zfx, Zik1, Runx2, Zbtb7b, Rxrb, Sox5, Neurog2, Pura, Spib, Zfp120, Mxd1, Tbx21, Ezh1, Sp6,
Pex14, Map3k10, Glis2, Zfp266, Tcea2, Hoxd3, Trim66, Zfp354b, Zfp983, Trim38, Gata1, Asah1, Srcap, Zbtb10, Zfp821, Zbtb33, Kat2b, Tlx3, Gm14322, Sox12, Setd3, Gm45871, Sub1, Sp140l1, Ikzf1,
Zfp873, Ski, Zscan10, Gm2381, Kdm5a, Cbfa2t3, Zfp418, Hes2, Zbtb21, Zfpm1, Foxn2, Myocd, Zmynd11, Duxf4, Zfp1006, Zfp260, Mybl2, Yeats2, Vax1, Ptf1a, Rarg, Hmx3, Zbtb20, Nfe2l1, Kmt2c,
Nhlh2, Daxx, Phf12, Zbtb17, Mamstr, Plagl2, Zic2, Rhox2g, Aatf, Msx3, Zfp239, Klf14, Trim8, Pcbd1, Wbp2, Nr2f1, Eid1, Rbbp8, Batf3, Hivep3, Zfhx2, Zfp981, Atf1, Nme2, Crtc1,
Nkrf, Zfp184, Zfp213, Cir1, Zfp275, Zfp521, Rhox3c, Id2, Fiz1, Zfp141, En1, Ar, Trim5, Tead4, Kdm3b, Zfp938, Spdef, Tbx4, Vsx2, Junb, Trp53inp2, Trp53, Zfp984, Gata4, Myog,
Gata6, Zfp609, Prox1, Mlxipl, Zfp758, Gon4l, Med12l, Zfp612, Dmap1, Mta1, Klf8, Nkx2-6, Zbtb48, Riox2, Pou6f2, Insm2, Akirin2, Tfap2d, Hoxc5, Paqr8, Stat5a, Nfkb1, Prdm8, Grhl1, Zfp712,
Stat5b, Ovol3, Akirin1, Trim30c, Gm12258, Six4, Med29, Actn2, Hsf3, Ankrd1, Mga, Hoxa5, Hipk1, Nkx6-1, Zfp54, Zfp42, Creb3l4, Aip, Gm14325, Dmrta1, Zc3h6, Foxp1, Zscan4c, Zfp322a, Cdyl,
Pax8, Zeb2, Zfp930, BC024063, Mzf1, Zfp236, Foxd1, Preb, Mybl1, Dcaf6, Zfp647, Med13l, Gpbp1l1, Tada1, Hoxa2, Pbx3, Tcf3, Gatad2a, Klf9, Ruvbl1, Myef2, Hsf1, Zkscan16, Rhox13, Ark2n,
Sfr1, Rlf, Mycbp, Csrnp1, Zbtb4, Six5, Gm14399, Foxf1, Zfat, Zfp639, Rad54l2, Hdx, Zfp708, Pou2af2, Dbp, Msc, Zc3h4, Ccdc124, Obox6, Actn4, Trp63, Jup, Kmt5a, Mafb, Onecut3,
Ciita, Niban2, Zscan26, Maged1, Zfp729a, Hoxc9, Tbx10, Hey2, Thrap3, Zfp451, Ecsit, Yy2, Irf2bpl, Gps2, Zkscan1, Snai2, Sp100, Smarcd3, Aff4, Zfp276, Foxb2, Zfp541, Tead3, Six2, Zbtb7c,
Mef2a, Csrnp3, Per2, Myrfl, Hnf1b, Cbfa2t2, Zfp653, Irf4, Nr1h3, Zxdb, Klf15, Gatad2b, Zbtb2, Ddx54, Foxj3, Rfx5, Ets1, Cdc5lrt9, Hoxb4, Gtf2i, Parp10, Hdac9, Zfp217, Spz1, Phb1,
Zfp354a, Zfp942, Zfp534, Foxg1, Barx2, Prdm1, Slc30a9, Rfx3, Taf9, Duxf3, Foxi1, Zfp280c, Prdm16, Arid3a, Gm14444, Zfp932, Pou2f1, Mycl, Zfp143, Wwox, Zfp28, Zfp212, Zfp131, Foxl2, Bmal1,
Gli2, Zfp746, Rhox3f, Nfkbiz, Zfp626, Kat2a, E2f3, Hoxd8, Sox10, Bhlhe40, Rbpjl, Zfp871, Scx, Bcl6, Elf1, Rrp1b, Zfp273, Etv3, Isx, Rreb1, Ahrr, Elf2, Etv5, Msx2, Zbed4,
Crtc3, Med1, Zfp579, Mecp2, Isl1, Irf9, Zkscan6, Fus, Crxos, Atn1, Id4, Pax6, Gata5, Foxl1, Foxj1, Dlx6, Zfp800, Meox1, Pou1f1, Notch4, Zfp597, Zscan12, Zbtb18, Sox2, Ubp1,
Ccar1, Batf2, Zfp950, Zfp169, Irx5, Med22, Rxrg, Dach1, Usf3, Ctbp2, Hoxb5, Tefm, Gm7072, Cdca4, Zfp69, Med24, Olig2, Lhx2, Pou2af1, Sp5, Zbtb14, Tgif2, Tle1, Zfp568, Wdr77,
Esrra, Zfp160, Sohlh2, Vgll2, Foxq1, Hr, Lhx1, Gpbp1, Med21, Tal2, Nacc2, Dot1l, Zbtb24, Zscan2, Cnot6, Aebp1, Npm1, Gmnc, Ldb2, Uxt, Rere, Sp110, Elf5, Mef2d, Zfp827,
Foxa3, Prop1, Nfyc, Lrrfip1, Vax2, Nfat5, Ewsr1, Nr4a3, Foxa1, Zfp92, Tbx15, Zbtb12, Parp9, Ifrd1, Zfp518b, Sox8, Bnc1, Platr25, Tbx3, Hoxc6, Trim28, Prdm5, Thap1, Kat7, Mecom,
C1d, Cdx2, Mideas, Tlx1, Rhox7b, Maml1, Lmo2, Zfp362, Sirt1, Lmo4, Sfmbt2, Foxp4, Mlx, Eomes, Setd5, Zfp281, Jmy, Kat6a, Foxs1, Cbfb, Irx6, Prmt2, Cebpa, Klf6, Tle2,
Hlx, Prkcb, Zfp3, Egr2, Zscan4b, Fezf2, Prdm4, Atoh1, Med18, Trim13, Basp1, Med14, Zbtb7a, Foxn1, Tcp10a, Bhlhe41, Zic3, Nr2e1, Noc2l, Cd274, Foxb1, Zfp536, Sp1, Gtf2ird1, Tcf20,
Nobox, Elk1, Hes7, Sox6, Sp2, Bend6, Npas2, Zfp976, Usf1, Calcoco1, Cebpz, Rrp1, Meis1, Zfp688, Gzf1, Bbx, Foxo6, Gm10778, Ets2, Zfp12, Lpin2, Pus1, Cux2, Klf1, Foxc2,
Atf6, Zfp644, Lef1, Sertad2, Sry, Nrip1, Supt20, Nab1, Crx, Six6, Nrf1, Tsc22d1, Rhox2b, Ikzf3, Hoxc10, Irx3, Neurod2, Tead1, Obox8, Repin1, Foxm1, Foxd4, Pou4f2, Trim33, Zfp345,
Zfp582, 4930522L14Rik, Zfp655, Phox2a, Dhx9, Rfx7, Gtf2a1l, Cc2d1b, Nr1h2, Ddit3, Cux1, Six1, Ovol2, Hoxa6, Rcor2, Osr2, Taf6, Hic2, Ylpm1, Zfp329, Fosl2, Cdk9, Polr2m, Insm1, Mybbp1a,
Zfp354c, Nr6a1, Bcl6b, Gata2, Sox30, Ncor2, Sox17, Tfb2m, Arid3c, Trim14, Dmbx1, Creb3l2, Zfp110, Smyd1, Camta1, Hbp1, Zfp955b, Zfp316, Nkx6-2, L3mbtl1, Gm14401, Zfp980, Eid2b, Zfp426, Notch2,
Hipk3, Cabin1, Etv2, Ldb1, Med26, Rcor3, Ptpn14, Ikzf2, Dmrta2, Tbl1xr1, Pou2af3, Cic, Zbtb8a, Obox1, Deaf1, Hesx1, Trim27, Msgn1, Hsf5, Nfxl1, Ctcfl, Tox3, Tada2a, Kdm1a, Myod1,
Mxi1, Onecut2, Klf17, Tfam, Bhlhe23, Rwdd1, Sall2, Zkscan7, Gli1, Dcc, Ajuba, Zfhx4, 5730507C01Rik, Spen, Scrt2, Irf5, Zfp358, Atf2, Srebf1, Acss2, Tshz2, Tfcp2l1, Mta3, Hoxb7, Zfp853,
Hoxb13, Lmcd1, Wbp2nl, Noto, En2, Fos, Kat8, Olig3, Phf10, Hoxd4, Camta2, E2f2, Arap1, Zfp979, Egr1, Med13, Rhox2d, Hsbp1, Hic1, Trim30d, Mnt, Zbtb41, Zscan4d, Gmeb2, Foxr1,
Zfp865, Nup98, Arglu1, Sox4, Zfp433, Onecut1, Myt1, Zfp652, Arx, Tcf15, Hdac1, Helt, Irx1, Nkx2-4, Ifi204, Nacc1, Zfp715, Trip4, Rhox3h, Aff1, Otp, Mycn, Plscr2, Tbr1, Zfp944,
Rai1, Hoxc8, Mms19, Zfp768, Nrbf2, Trim32, Hnf4a, Rhox2h, Esrrg, Ncoa2, Hoxb2, Nkx1-1, Baz2b, Cdkn2a, Gm35315, Spic, Zbtb46, Nfkb2, Ciao1, Rex2, Mef2b, Tle7, Rbm14, Tcfl5, Gm3604,
Tfap2e, Ascl4, Rarb, Rnf20, Kat6b, Irf7, Tdrd3, Btaf1, Mynn, Nr1h5, Trp53bp1, Sim2, Ccar2, Zfp692, Med7, Klf4, Leo1, Rest, Med9, Nfyb, Bsx, Zfp825, Crebbp, E4f1, Rorb,
Pias2, Lmx1a, Actn1, Bcor, Hoxc4, Irf1, Zfp989, Pml, Tgfb1i1, Pkn1, Sim1, Men1, Prrx2, Zfp395, Pbx4, Ovol1, Zbtb42, Nr1i3, E2f8, Abhd2, Dlx4, Gm14418, Figla, Sox7, Fev,
Erfl, Osr1, Hdac4, Jmjd1c, Lmo3, Irf2bp2, Tcea1, Zfp82, Gli3, Hoxb3, Myf5, Creb3l3, Zfp607b, Foxh1, Zhx1, Zfp764, Smad2, Zfp97, Pax4, Nr2c2, Klf13, Dyrk1b, Xbp1, Cys1, Wnt4,
Etv4, Gm32687, Nr1d2, Hoxc11, E2f4, Zfp366, Paqr7, Zbtb5, Stat1, Hey1, Dlx2, Nkx2-5, Zfp820, Ssbp2, Pknox2, Zfp982, Scrt1, Nkx2-9, Tbx20, Zfp518a, Tbx19, Batf, Rybp, Zfp711, Mypop,
Tfec, Gcm2, Pir, Sra1, Brd4, Zfp551, Smarcb1, Casp8ap2, Kdm4c, Zkscan3, Tbx5, Crym, Tob2, Pou3f1, Zfp384, Rara, Mafg, Notch1, Ddx1, Hand2, Zfp148, Taf5l, Snai3, Npas3, Zbtb1,
Zfp710, Zfp599, Zfp740, Hdgf, Sting1, Atf7, Mlip, Zeb1, Pbx2, Thap11, Sdr16c5, Atf3, Hoxa9, Stat3, Zfp112, E2f6, Rhox5, Zfp335, Olig1, Gsx2, Tfcp2, Cdyl2, Zfp850, Zfp292, Meox2,
Atxn7l3, Npas1, Pcbp1, Pias4, Cebpd, Mrtfb, Trrap, Nr4a2, Hmgb1, Evx2, Crebl2, Brd8, Carf, Sp7, Bmyc, Barx1, Hoxb6, Zfp219, Zfp971, Nfatc1, Rhox7a, Mafk, AU041133, Nfe2l2, Smad1,
Ppard, Sox18, Alx1, Ehf, Nfe2, Gm4924, Sap18, Foxl3, Nkx2-2, Zfp14, Usp22, Aebp2, Rxra, Lpin3, Sertad1, Gsc2, P2rx2, Zfp811, Ddn, Zfp30, Mier2, Zfp512b, Pax5, Rhox2f, Elob,
Fhl5, Atoh7, Hoxd1, Zfp59, Ccdc62, Hoxd12, Trim15, Emx2, Zbtb6, Trp73, Tal1, Rcor1, Zfp516, Plag1, Creb3l1, Zfp750, Wdr43, Nrg1, Nr1i2, Btg2, Stat4, Dlx3, Tcf23, Zfp993, Satb2,
Prmt5, Ncor1, Atf7ip2, Zfp583, Nrl, Nkx6-3, Hoxd13, Nr0b2, Klf7, Gm5141, Homez, Zscan4f, Taf12, Neurog1, Alx4, Pou3f4, Zc3h8, Ing4, Nr2e3, Rbpj, Tbl1x, Hif1an, Cited1, Dlx5, Limd1,
Irf3, Tob1, Zfp64, Ahr, Pou6f1, Sap30, Grhl3, Nfilz, Jade1, Brca1, Hoxa13, Zfp58, Sap30l, Jazf1, Alx3, Ikzf5, Pitx3, Hoxc13, Hes5, Crebzf, Tcerg1, Ncoa4, Foxp3, Bhlha15, Zkscan5,
Plscr1l1, Rpf2, Mcidas, Purg, Nr1d1, Csrnp2, Zfp995, Nkx2-3, Tbx22, Zup1, Ep300, Zfp24, Phf24, Fosl1, Pbx1, Rora, Rhox1, Cnot9, Eny2, Hoxa3, Shox2, Usf2, Dbx2, Rbpms, Creb3,
Zfp128, Ascl1, Sin3b, Bcl3, Uri1, Foxa2, Zscan21, Zfp672, Runx3, Zfp951, Rfx4, Uncx, Sox13, Zfp334, Zfp182, Klf12, Evx1, Etv6, Skil, Heyl, Zfp81, Zbtb49, Otx1, Zfp879, Tceanc2,
Trim31, Tbx2, Rfx6, Zfp946, Smarcd2, Parp14, Ahdc1, Zfp174, Pde3a, Adnp, Jdp2, Pax9, Hmga2, Zhx2, Trim24, Zfp809, Esr2, Zfp513, N4bp2l2, Nanog, Ascl3, Jun, Zfp689, Maz, Prdm2,
Smad5, Zfp961, Rel, Klf10, Xpc, Zfp438, Mier3, Zic4, Zfp691, Sox1, Srf, Crebrf, Runx1t1, Sox9, Aff2, Gtf2a1, Lyl1, Gm21411, Usp16, Myrf, Macc1, Hand1, Mtdh, Nkx3-2, Ctbp1,
Mixl1, Hmgb2, Peg3, Samd11, Smad9, Gcm1, Tead2, Zfp105, Med16, Zkscan14, Nfx1, Glis1, Obox3, Nr2f2, Neurog3, Supt7l, Hsf4, Irf8, Birc2, Zfp775, Hipk2, Tcf21, Cited2, Tstd1, Stat6,
Psip1, Zfp202, Med4, Kmt2e, Zfp282, Zfp988, Tacc1, Sp8, Lbx1, Dmtf1, Klf5, Trerf1, Hoxc12, Prox2, Supt3, Barhl2, Zfhx3, Nfix, Baz2a, Vsx1, Zbtb47, Runx1, Hhex, Gfi1b, Tcf7,
E2f1, Zfp1004, Klf3, Hyal2, Obox2, Mxd3, Twist1, Rfx1, Zkscan2, Tfeb, Npat, Zfp747l1, Pou2f3, Pias1, Zfp668, Litaf, Zfp580, Irf6, Zfp46, Purb, Esrrb, Wt1, Trps1, Zxdc, Pgr,
Sox14, Nfatc3, Zfp146, Zscan4e, Zfp442, Pax2, Pdlim1, Cpap, Skor1, Zfp697, Eno1, Pax1, Nab2, Stat2, Gm6871, Zfp637, Pou4f3, Nipbl, Rbak, Epas1, Hmga1, Trim52, Cmtm2a, Arl2bp, Atf4,
Zfp992, Muc1, Nfia, Obox7, Sfmbt1, Ncoa1, Zfp664, Zfp280d, Skor2, Zfp2, Tlx2, Zbed3, Arrb1, Arnt2, Clock, Zfp882, Nucks1, Vdr, Hdac7, Mier1, Trib3, Bclaf1, Hnf1a, Brd7, Med11,
Sox21, Rela, Zfy1, Lhx4, Hnrnpu, Esr1, Tcf12, Patz1, Zfp949, Nr5a1, Pkm, Gmnn, Fosb, Elane, Bcorl1, Fli1, Foxo4, Zfp667, Meis2, Tshz3, Zfp628, Crtc2, Gata3, Cebpg, Arid5a,
Dnmt3b, Creb1, Zfp1010, Prdm12, Creb5, Dmrtb1, Ascl2, Rfxap, Zfp382, Bcl10, Tox2, Ppargc1b, Zgpat, Sox15, Nkx3-1, Kctd1, Zfp39, Rfx8, Zfp507, Cdx4, Med27, Zfp978, Dbx1, Hoxd9, Bhlha9,
Usp21, Kdm3a, Sox3, Pprc1, Pou5f2, Myf6, Foxo1, Hsf2, Foxk1, Ccnd1, Rap2c, Prdm11, Fezf1, Myt1l, Smarcd1, Zfp985, Zfp493, Glis3, Foxd2, Qki, Zfp998, Zmynd8, Otx2, Prdm10, Phox2b,
Hoxa4, Hif1a, Zfp74, Smarca4, Cramp1, Erf, Pou5f1, Lhx6, Gmeb1, Gabpa, Cited4, Zbtb11, Elf4, Foxi3, Nfil3, Edf1, Med10, E2f5, Thra, Zbtb43, Zbtb22, Tle5, Mak, Zfp142, Srebf2,
Nfe2l3, Id1, Plscr1, Sall4, Sp3, Dpf2, Tcerg1l, Zfp9, Nfib, Zfp994, Trim21, Hoxa1, Mnx1, Emx1, Zfp558, Zfp287, Zfp867, Hsfy2, Etv1, Hsbp1l1, Prrx1, Nfya, Yaf2, Sall1, Zfp1007,
Smad4, Lpxn, Tgif1, Tceanc, Barhl1, Zfp937, Dmrt2, Bmal2, Med31, Zfp648, Thrb, Mitf, Bcl11a, Lhx8, Bach1, Ikzf4, Zfp408, Atmin, Rorc, 2010315B03Rik, Ppara, Plagl1, Taf11, Hoxb8, Egr4,
Lmx1b, Hes1, Pygo1, Hcfc1, Zfp341, Ruvbl2, Hoxa7, Msx1, Zfp654, Foxp2, Hcfc2, Zbtb38, Trim37, Pdx1, Dazap2, Tef, Zfp386, Dmrt3, Mysm1, Kat5, Carm1, Bcl11b, Zfp704, Asxl1, Gm15446,
Nfic, Gsx1, Snai1, Esx1, Mef2c, Rax, Nr4a1, Tox4, Irf2, Pogz, Cdx1, Drap1, Sohlh1, Tcea3, Nhlh1, Scai, Rfxank, Kcnip3, Satb1, Zic5, Zfp773, Tmf1, Foxe1, Zfp91, Zfp846,
2610008E11Rik, Gbx1, Dach2, Zfp963, Trim12c, Tcf7l2, Utf1, Phf2, Zfp747, Zfp296, Zfp410, Zglp1, Tdg, Cdc5lrt8, Ctcf, Nkx2-1, Zfp977, Med6, Hinfp, Zbtb32, Gm10033, Zfp423, Tfdp2, Gm20517, Zfp1,
Pax7, Vezf1, Eid2, Zfp707, Lbx2, Zfp369, Bud31, Bcl9l, Bach2, Zfp472, Zfp57, Psmd9, Raly, Wiz, Med19, Nr3c1, Zfp738, Wwtr1, Zbed6, Zfp90, Cops5, C1qbp, Sp4, Hoxb1, Hlf,
Tcf7l1, Vhl, Mtf1, Six3, Gm14443, Ascl5, Tcp10b, 5430402P08Rik, Zfp990, Prpf6, Mad2l2, Aff3, Zfp787, Chd4, Zfp383, Bhlhe22, Obox5, Ncoa3, Zfp575, Ube2l3, Hspa1a, Cdc5l, Elk3, Pbxip1, Ppargc1a,
Zscan20, Myc, Zfp367, Samd7, Atoh8, Rfx2, Ptchd1, Hivep2, Smarca2, Ss18l1, Ube3a, Twist2
